embryonic labral segment
Drosophila melanogaster, Alliance of Genome Resources curated wild-type expression

Any labral segment of the embryo.

Identifier: FBbt:00000159
Parent terms: is a labral segment; is a embryonic procephalic segment

Genes expressed here (15):
- l(2)00297 (lethal (2) 00297): (embryonic stage, in situ reporter)
- foxo (forkhead box, sub-group O): (embryonic stage 12, RNA in situ) PMID:14745961; (embryonic stage 15, RNA in situ) PMID:14745961; 5 more
- en (engrailed): (embryonic stage 11, in situ reporter) PMID:12835378; (embryonic stage 10, in situ reporter) PMID:12835378; 1 more
- Lim1 (LIM homeobox 1): (embryonic stage 16, immunohistochemistry) PMID:10534618; (embryonic stage 15, immunohistochemistry) PMID:10534618
- gsb (gooseberry): (embryonic stage 11, immunohistochemistry) PMID:12835379; (embryonic stage 9, immunohistochemistry) PMID:12835379; 1 more
- bab1 (bric a brac 1): (embryonic stage 17, in situ reporter) PMID:12324949
- cnc (cap-n-collar): (embryonic stage 11, immunohistochemistry) PMID:9778513; (extended germ band stage, immunohistochemistry) PMID:9778513; 15 more
- wg (wingless): (embryonic stage, RNA in situ) PMID:16453776; (embryonic stage 9, immunohistochemistry) PMID:12835379; 2 more
- l(2)10481: (embryonic stage, in situ reporter)
- prd (paired): (embryonic stage 11, immunohistochemistry) PMID:7873402
- Dredd (Death related ced-3/Nedd2-like caspase): (embryonic stage 11, RNA in situ) PMID:9740659
- Optix (optix): (embryonic stage 9, RNA in situ) PMID:10751176; (embryonic stage 10, RNA in situ) PMID:10751176; 1 more
- Dll (Distal-less): (dorsal closure stage, in situ reporter) PMID:26472170; (embryonic stage 14, in situ reporter) PMID:26472170; 6 more
- 18w (18 wheeler): (embryonic stage, in situ reporter)
- so (sine oculis): (embryonic stage 11, RNA in situ) PMID:10751176
